Organism: Rattus norvegicus
Source: TFLink, small- and large-scale evidence (part 2 of 2)

Targets, continued:
Mybphl, Mycbp2, Mycl, Mycn, Myd88, Mydgf, Myef2, Myl12a, Myl12b, Myl7, Myl9, Mylip, Mymk, Myo7b, Myo9b, Myof, Myorg, Mypop, Myrf, Mysm1, Myt1, Myzap, Mzt2, N4bp1, N4bp2l2,
Naa10, Naa12, Naa15, Naa25, Naa30, Naa35, Naa38, Naa60, Naa80, Nabp1, Nabp2, Nacad, Nadk, Nadk2, Nadsyn1, Nae1, Naf1, Nagk, Naglu, Naif1, Nampt, Nanos1, Nanp, Nap1l1, Nap1l4,
Napa, Napb, Napepld, Napg, Narf, Nav1, Nav2, Nbas, Ncald, Ncam1, Ncam2, Ncapd3, Ncapg, Ncapg2, Ncaph, Ncaph2, Ncdn, Nceh1, Nck1, Ncln, Ncmap, Ncoa1, Ncoa4, Ncoa6, Ncoa7,
Ncor1, Ncor2, Ncstn, Ndc80, Ndor1, Ndufa10, Ndufa11, Ndufa13, Ndufa2, Ndufa6, Ndufa7, Ndufa8, Ndufa9, Ndufaf2, Ndufaf3, Ndufaf5, Ndufaf7, Ndufaf8, Ndufb11, Ndufb3, Ndufb5, Ndufb6, Ndufb8, Ndufs1, Ndufs4,
Ndufs5, Ndufs7, Ndufs8, Ndufv1, Ndufv2, Neb, Necap2, Nectin3, Nedd4l, Nedd9, Nek1, Nek2l1, Nek4, Nek6, Nelfa, Nelfe, Nell2, Nenf, Neto1, Neu1, Neurl2, Neurl4, Nexn, Nfe2l1, Nfe2l2,
Nfib, Nfkbia, Nfkbib, Nfkbil1, Nfkbiz, Nfu1, Nfxl1, Nfya, Ngdn, Nhej1, Nhlrc2, Nhlrc3, Nhsl1, Nicn1, Nim1k, Nip7, Nisch, Nit2, Nkain4, Nkap, Nkd1, Nkiras2, Nkpd1, Nkrf, Nkx1-1,
Nkx2-3, Nlgn2, Nlk, Nmd3, Nmnat2, Nmt2, Nnat, Noa1, Nob1, Noc2l, Noc4l, Nol11, Nol12, Nol4, Nol6, Nol9, Nolc1, Nomo1, Nono, Nop10, Nop14, Nop16, Nop56, Nop58, Nopchap1,
Nosip, Nova1, Npat, Npc1, Npc2, Nphp1, Nphp3, Npl, Npm1, Npr1, Nprl2, Nprl3, Nptn, Nr1d1, Nr1d2, Nr2c1, Nr2c2, Nr2e1, Nr2f1, Nr2f2, Nr4a1, Nr4a3, Nr5a2, Nrbf2, Nrep,
Nrg1, Nrg3, Nrm, Nrp2, Nsa2, Nsf, Nsmce1, Nsmce4a, Nsun5, Nsun6, Nt5c3a, Nt5c3b, Ntmt1, Ntrk2, Ntrk3, Nuak1, Nub1, Nubp2, Nubpl, Nucb1, Nucb2, Nucks1, Nucleolin, Nudc, Nudcd1,
Nudcd2, Nudcd3, Nudt12, Nudt13, Nudt15, Nudt2, Nudt21, Nudt9, Nuf2, Nufip1, Nufip2, Nup153, Nup155, Nup160, Nup37, Nup42, Nup43, Nup50, Nup58, Nup62, Nup85, Nup88, Nup93, Nup98, Nupr2,
Nvl, Nxpe3, Nxt1, Oacyl, Oaf, Oard1, Oas1b, Oat, Oaz2, Ociad1, Odad2, Odad3, Odc1, Ofd1, Ogfrl1, Ogg1, Ogt, Olig2, Olr387, Opa1, Ophn1, Opn3, Or10a48, Or10d5jl, Or11a4,
Or13f5, Or13j1, Or1d2, Or2k2, Or4l1, Or4n4, Or52ae7, Or5b99, Or5w13, Or6e1, Or6n2, Or7a38d, Or8b44b, Orai1, Orc6, Ormdl2, Os9, Osbp, Osbp2, Osbpl11, Osbpl2, Osbpl8, Osbpl9, Oscp1, Oser1,
Osgepl1, Ostc, Otub2, Otud5, Otud6b, Otulin, Oxct1, Oxnad1, Oxr1, Oxsm, Oxsr1, Oxt, P22k15, P2rx2, P2rx3, P2ry1, P3h1, P4ha1, P4ha3, P4hb, Pa2g4, Pabir1, Pabpc1, Pabpc4, Pacrgl,
Pacsin2, Paf1, Pafah1b2, Pafah1b3, Pafah2, Pagr1, Pah, Paip2b, Pak1, Pak2, Pak4, Pals1, Pals2, Pan3, Pank1, Pank2, Papln, Papola, Papolg, Papss1, Pard3, Pard6a, Park7, Parn, Parp1,
Parp2, Parp3, Parp6, Parp9, Parpbp, Pars2, Patl1, Patz1, Pax1, Paxbp1, Pbk, Pbld1, Pbx1_predicted, Pbx4, Pc, Pcbp2, Pcbp4, Pcca, Pcdh10, Pcdh18, Pcdh8, Pcdha10, Pcdha11, Pcdha12, Pcdha13,
Pcdha6, Pcdha7, Pcdha8, Pcdha9, Pcdhac1, Pcdhac2, Pcdhb1, Pcdhb3, Pcdhb5, Pcdhga3, Pcdhgc3, Pcid2, Pck1, Pclo, Pcm1, Pcna, Pcnt, Pcnx2, Pcnx3, Pcsk2, Pcsk4, Pctp, Pcyox1l, Pcyt1a, Pcyt1b,
Pcyt2, Pdcd10, Pdcd7, Pdcl3, Pde10a, Pde12, Pde4a, Pde4b, Pde4d, Pde6c, Pdf, Pdgfa, Pdhx, Pdia3, Pdia4, Pdik1l, Pdlim4, Pdlim5, Pdp1, Pdpk1, Pdrg1, Pds5b, Pdss1, Pdss2, Pdxp,
Pdyn, Pdzd9, Pdzrn3, Peak1, Pebp1, Peli1, Pelo, Per2, Pes1, Pet100, Pex1, Pex11b, Pex16, Pex2, Pex26, Pex39, Pfas, Pfdn4, Pfkfb2, Pfkfb3, Pfkfb4, Pgam1, Pgap2, Pgap3, Pggt1b,
Pglyrp2, Pgm2, Pgm3, Pgp, Pgrmc2, Phaf1, Phax, Phb1, Phb2, Phc3, Phf12, Phf13, Phf23, Phf3, Phf5a, Phf8, Phkg2, Phlda3, Phldb1, Phldb3, Phlpp1, Phlpp2, Phospho1, Phospho2, Phrf1,
Phyh, Phyhd1, Pi4k2a, Pi4ka, Pias3, Pias4, Picalm, Pif1, Pigl, Pigp, Pigs, Pigu, Pigx, Pigy, Pik3c2b, Pik3c2g, Pik3c3, Pik3r1, Pik3r2, Pik3r3, Pim1, Pim2, Pin1, Pin4, Pink1,
Pip4k2b, Pip4p1, Pip5k1a, Pip5k1c, Pithd1, Pitpnb, Pitpnm1, Pitrm1, Pkd1, Pkd2, Pkig, Pklr, Pkm, Pknox2, Pla1a, Pla2g15, Pla2g6, Plcd4, Pld1, Pld2, Pld3, Plekha1, Plekha3, Plekha7, Plekhf2,
Plekhg2, Plekhh3, Plekhj1, Plekhm1, Plekhm3, Plekho2, Plgrkt, Plin5, Plk1, Plk2, Plk3, Plk4, Plp1, Plpp1, Plpp3, Plpp5, Plpp6, Plpp7, Plppr5, Plrg1, Plxna2, Pmaip1, Pmel, Pmm2, Pmp2,
Pmpcb, Pms1, Pms2, Pmvk, Pnisr, Pnkd, Pnkp, Pnma2, Pnma8a, Pnma8b, Pnn, Pno1, Pnp, Pnpla4, Pnpla6, Pnpla8, Pnrc1, Poc1b, Pof1b, Pofut3, Poglut2, Pola1, Polb, Pold4, Poldip3,
Pole, Pole3, Pole4, Polg, Polh, Poli, Polk, Polm, Polr1a, Polr1b, Polr1c, Polr1e, Polr1f, Polr1g, Polr1h, Polr2a, Polr2b, Polr2d, Polr2e, Polr2k, Polr2m, Polr3a, Polr3b, Polr3c, Polr3e,
Polr3h, Pom121, Pom121l12, Pomt1, Pomt2, Pop1, Pop7, Por, Porcn, Pot1, Potem, Pou2af2, Pou3f2, Pou3f3, Pou4f1, Ppan, Ppard, Ppfia4, Pphln1, Ppia, Ppib, Ppid, Ppie, Ppif, Ppig,
Ppih, Ppil2, Ppil3, Ppil4, Ppip5k2, Ppm1a, Ppm1b, Ppm1d, Ppm1g, Ppox, Ppp1ca, Ppp1cb, Ppp1r11, Ppp1r12a, Ppp1r12b, Ppp1r13b, Ppp1r14b, Ppp1r15a, Ppp1r15b, Ppp1r21, Ppp1r2l1, Ppp1r37, Ppp1r3g, Ppp1r8, Ppp2r1a,
Ppp2r2b, Ppp2r2d, Ppp2r3a, Ppp2r3b, Ppp2r3c, Ppp2r5a, Ppp2r5e, Ppp3cc, Ppp4c, Ppp4r1, Ppp4r3b, Ppp6c, Ppp6r3, Ppt1, Ppt2, Pptc7, Pradc1, Praf2, Pramef8, Pramel36, Prc1, Prcc, Prcd, Prcp, Prdm14,
Prdm4, Prdm5, Prdx1, Prdx2, Prdx3, Prdx4, Prdx5, Prdx6, Preb, Prim2, Primpol, Prkab2, Prkag1, Prkci, Prkcq, Prkcsh, Prkd2, Prkd3, Prkdc, Prkra, Prkrip1, Prl8a7, Prmt1, Prmt5, Prmt7,
Prnp, Prok1, Prorp, Prorsd1, Proser3, Prpf18, Prpf19, Prpf3, Prpf31, Prpf38a, Prpf38b, Prpf4, Prpf40a, Prpf4b, Prpf6, Prpf8, Prps1, Prps1l3, Prpsap2, Prr11, Prr13, Prr5l, Prrc1, Prrc2a, Prrg1,
Prrg2, Prrg4, Prrt4, Prrx1, Prss44, Prtfdc1, Prune1, Prxl2b, Psap, Psapl1, Psat1, Psd3, Psen2, Psenen, Psip1, Pskh1, Psma1, Psma2, Psma4, Psma5, Psma6, Psmb10, Psmb2, Psmb3, Psmb4,
Psmb5, Psmb6, Psmb7, Psmc1, Psmc2, Psmc3, Psmc4, Psmc5, Psmd1, Psmd10, Psmd12, Psmd13, Psmd14, Psmd3, Psmd4, Psmd5, Psmd8, Psme2, Psmg2, Psmg3, Pspc1, Pstk, Ptbp1, Ptcd2, Ptcd3,
Ptchd3, Pten, Ptges3, Ptges3l, Ptges3l1, Ptgfr, Ptgr2, Ptgr3, Ptk2, Ptma, Ptms, Ptov1, Ptp4a1, Ptpa, Ptpdc1, Ptpn12, Ptpn13, Ptpn18, Ptpn4, Ptprd, Ptrh1, Ptrh2, Ptrhd1, Pts, Ptx4,
Puf60, Pum1, Pum2, Pura, Pus1, Pvr, Pwwp2a, Pxmp2, Pygb, Pyroxd1, Qng1, Qpctl, Qprt, Qrich1, Qrsl1, Qser1, Qtrt2, R3hdm1, R3hdm2, Rab11b, Rab11fip5, Rab13, Rab14, Rab18, Rab1a,
Rab23, Rab24, Rab27b, Rab28, Rab29, Rab33b, Rab36, Rab39a, Rab3a, Rab3c, Rab40b, Rab40c, Rab4b, Rab5b, Rab5c, Rab5if, Rab6a, Rab7a, Rab8a, Rabac1, Rabgap1l, Rac1, Rack1, Rad17, Rad18,
Rad21, Rad23b, Rad50, Rad51, Rad51ap1, Rad52, Radil, Raf1, Rai14, Rala, Ralgapa2, Ralgps1, Raly, Ramac, Ranbp1, Ranbp6, Rangap1, Rapgef6, Rarb, Rars2, Rasa1, Rasa4, Rasal2, Rasip1, Rasl11a,
Rasl12, Rassf2, Rassf3, Rassf4, Raver1, Rb1cc1, Rbak, Rbbp4, Rbbp6, Rbbp7, Rbbp8, Rbck1, Rbfox2, Rbis, Rbl2, Rbm10, Rbm14, Rbm15, Rbm15b, Rbm17, Rbm19, Rbm22, Rbm26, Rbm27, Rbm28,
Rbm3, Rbm34, Rbm38, Rbm4, Rbm42, Rbm43, Rbm45, Rbm46, Rbm48, Rbm4b, Rbm5, Rbm6, Rbm8a, Rbms3, Rbmx, Rbpj, Rbpjl, Rbsn, Rbx1, Rcan1, Rcan2, Rcan3, Rchy1, Rcn1, Rcn2,
Rcn3, Rdh11, Recql, Recql4, Recql5, Reep6, Relch, Rell1, Ren, Rep15, Rer1, Retreg2, Retreg3, Retsat, Rex1bd, Rexo4, Rfc3, Rfc4, Rfc5, Rfk, Rft1, Rfx1, Rfx3, Rfx5, Rfx7,
Rfxank, RGD1306474, Rgl1, Rgn, Rgr, Rgs20, Rgs3, Rgs8, Rgs9bp, Rhbdd3, Rheb, Rhebl1, Rhob, Rhobtb3, Rhoj, Rhoq, Rhot1, Ribc1, Ric8a, Ric8b, Rida, Rimoc1, Rin2, Ring1, Riok2,
Rit2, Rita1, Rlf, Rmc1, Rmdn1, Rmdn3, Rmnd5a, Rnaseh2a, Rnaseh2b, Rnasek, Rnd2, Rnd3, Rnf10, Rnf103, Rnf112, Rnf114, Rnf115, Rnf126, Rnf13, Rnf139, Rnf14, Rnf149, Rnf167, Rnf168, Rnf169,
Rnf187, Rnf19a, Rnf19b, Rnf2, Rnf20, Rnf215, Rnf216, Rnf26, Rnf31, Rnf32, Rnf34, Rnf38, Rnf4, Rnf41, Rnf44, Rnf5, Rnf6, Rnf7, Rnf8, Rnft2, Rnmt, Rnpc3, Ro60, Rock1, Rogdi,
Ropn1, Rorb, Rpa2, Rpa3, Rpain, Rpe65, Rpf2, Rpgrip1l, Rpia, Rpl10a, Rpl11, Rpl12, Rpl13, Rpl13a, Rpl14, Rpl17, Rpl18a, Rpl22-ps2, Rpl23, Rpl23a, Rpl24, Rpl26, Rpl27, Rpl27a, Rpl28,
Rpl29, Rpl3, Rpl30, Rpl36, Rpl36a, Rpl4, Rpl41, Rpl5, Rpl7l1, Rpl9, Rplp1, Rpn1, Rpn2, Rpp30, Rpp38, Rpp40, Rprd1a, Rprm, Rps11, Rps12, Rps12l4, Rps15, Rps15a, Rps16, Rps18,
Rps19bp1, Rps2, Rps21, Rps23, Rps24, Rps25, Rps26l1, Rps27, Rps28, Rps29, Rps3, Rps3a, Rps4x, Rps5, Rps6ka2, Rps6ka3, Rps6ka5, Rps6kb1, Rps6kb2, Rps7, Rpsa, Rptor, Rpusd3, Rraga, Rragd,
Rras, Rras2, Rrbp1, Rrm1, Rrm2b, Rrp1, Rrp12, Rrp36, Rrp9, Rrs1, Rsf1, Rsl1, Rsph14, Rsrc2, Rsu1, RT1-A1, RT1-Ba, RT1-CE1, RT1-CE7, RT1-Db1, Rtel1, Rtf2, Rtl6, Rtl9, Rtn3,
Rtn4ip1, Rtraf, Rubcn, Rubcnl, Rufy3, Rundc1, Rusf1, Ruvbl2, Rwdd1, Rwdd2a, Rwdd4, Rxfp3, Rxrb, Rxrg, S100a3, S100b, Saa4, Sac3d1, Sack1d, Sacm1l, Sae1, Safb, Safb2, Samd12, Samd4b,
Samm50, Samtor, Sap18-ps1, Sap25, Sap30bp, Sapcd2, Saraf, Sarm1, Sarnp, Sars1, Sars2, Sart3, Sat2, Saxo2, Saxo4, Sbds, Sbno1, Sc5d, Scaf8, Scamp1, Scamp3, Scamp5, Scand1, Scd, Scel,
Scfd1, Scg2, Sclt1, Scmh1, Scn2b, Scn3a, Scnn1g, Scrg1, Scrn2, Scrt2, Scyl2, Sdad1, Sdc2, Sdccag8, Sdf2, Sdf2l1, Sdf4, Sdha, Sdhaf2, Sdhaf3, Sdhc, Sdhd, Sdr39u1, Sec11a, Sec14l1,
Sec14l5, Sec16a, Sec16b, Sec23a, Sec23ip, Sec24a, Sec24c, Sec31a, Sec61b, Sec63, Secisbp2l, Sel1l, Selenof, Selenoh, Selenok, Selenom, Selenoo, Sema3c, Sema3d, Sema4a, Sema4f, Sema4g, Sema6a, Senp2, Septin10,
Septin11, Septin2, Septin7, Serac1, Serbp1, Serinc1, Serinc4, Serp1, Serpind1, Serpine1, Serpini1, Sertad1, Sertm1, Set, Setd5, Setd7, Setdb1, Setmar, Sez6l, Sez6l2, Sf1, Sf3a1, Sf3a2, Sf3a3, Sf3b1,
Sf3b2, Sf3b5, Sf3b6, Sfnl1, Sfpq, Sfrp1, Sfxn3, Sgcd, Sgf29, Sgk1, Sgo2, Sgsm2, Sgta, Sh2b1, Sh2b3, Sh3bgrl, Sh3bgrl2, Sh3bp5, Sh3bp5l, Sh3d19, Sh3gl1, Sh3gl3, Sh3pxd2a, Sh3tc2, Sh3yl1,
Sharpin, Shb, Shbg, Shc1, Shc4, Shcbp1, She, Shisa3, Shisa4, Shisa7, Shisal2a, Shld2, Shprh, Shroom1, Siae, Siah3, Sidt2, Sigmar1, Sik3, Sike1, Sil1, Sipa1l1, Sirt2, Sirt3, Sirt6,
Siva1, Six5, Ska1, Ska2, Ska3, Skic2, Skic8, Skp1, Skp2, Slain2, Slbp, Slc10a6, Slc11a1, Slc12a2, Slc15a4, Slc16a1, Slc16a13, Slc16a14, Slc16a4, Slc16a6, Slc17a2, Slc17a7, Slc1a2, Slc1a4, Slc1a5,
Slc20a1, Slc22a28, Slc23a1, Slc25a1, Slc25a10, Slc25a11, Slc25a13, Slc25a14, Slc25a17, Slc25a18, Slc25a19, Slc25a20, Slc25a23, Slc25a25, Slc25a28, Slc25a29, Slc25a3, Slc25a30, Slc25a32, Slc25a39, Slc25a4, Slc25a40, Slc25a42, Slc25a44, Slc25a51,
Slc26a2, Slc2a1, Slc2a12, Slc2a5, Slc30a1, Slc30a6, Slc30a7, Slc31a1, Slc33a1, Slc34a2, Slc35a4, Slc35b1, Slc35b4, Slc35c2, Slc35d1, Slc35d3, Slc35e1, Slc35e2b, Slc35e3, Slc35f5, Slc37a2, Slc37a4, Slc38a10, Slc38a3, Slc38a6,
Slc38a7, Slc38a9, Slc39a1, Slc39a14, Slc39a3, Slc39a6, Slc39a7, Slc39a9, Slc3a1, Slc3a2, Slc41a1, Slc43a2, Slc46a3, Slc49a4, Slc4a2, Slc5a6, Slc66a1, Slc66a2, Slc66a3, Slc67a2, Slc6a8, Slc71a2, Slc7a1, Slc7a11, Slc7a6os,
Slc8a1, Slc9a1, Slc9a4, Slc9a8, Slitrk1, Slk, Slmap, Sltm, Slu7, Slx1b, Slx4, Slx4ip, Slx9, Smad1, Smad4, Smad6, Smad7, Smap2, Smarca4, Smarca5, Smarcad1, Smarcal1, Smarcc1, Smarcd2, Smarce1,
Smc1a, Smc1b, Smc3, Smc4, Smchd1, Smcr8, Smdt1, Smg5, Smg7, Smg9, Smgc, Smim10l1, Smim11, Smim12, Smim13, Smim14, Smim15, Smim17, Smim19, Smim29, Smim3, Smim5, Smim7, Smim8, Smn1,
Smndc1, Smok2a, Smokl3, Smpd1, Smpd3, Smpd4, Smtnl1, Smu1, Snai2, Snap29, Snapc2, Snapc5, Snf8, Snhg11, Snrk, Snrnp200, Snrnp27, Snrnp35, Snrnp48, Snrnp70, Snrpa, Snrpa1, Snrpb, Snrpb2, Snrpd2,
Snrpd3, Snrpf, Snrpg, Snupn, Snx11, Snx13, Snx17, Snx19, Snx5, Snx6, Snx9, Sod2, Sod3, Soga3, Son, Sorbs3, Sord, Sowahc, Sox10, Sox6, Sox9, Sp1, Sp2, Sp3, Sp5,
Sp8, Sp9, Spa17, Spag17, Spag5, Spag9, Spast, Spata17, Spata2, Spata24, Spata33, Spata6, Spats1, Spc24, Spc25, Spcs2, Spdl1, Specc1l, Speer4c1l, Spen, Spg7, Sphk1, Sphk2, Spindoc, Spink4,
Spire1, Spns1, Spns2, Spopfm2l2, Spp2, Spr, Spred2, Spring1, Sprtn, Spry2, Spry4, Spryd4, Spsb3, Spsb4, Sptan1, Sptbn1, Sptlc1, Sptlc2, Spty2d1, Sqle, Sqor, Srebf2, Srek1, Srf, Srgap2,
Srgap3, Srgn, Srp19, Srp54a, Srp9, Srpk1, Srpk2, Srpra, Srrd, Srrm1, Srrm4, Srsf1, Srsf10, Srsf2, Srsf3, Srsf4, Srsf5, Srsf7, Srsf9, Srxn1, Ss18l2, Ssb, Ssbp1, Ssh1, Ssmem1,
Ssr1, Ssr2, Ssr4, Ssrp1, Ssu72, St3gal3, St6galnac4, St7l, St8sia1, Stag1, Stag2, Stag3, Stam, Stambp, Stap2, Stard13, Stard3, Stard3nl, Stard4, Stard7, Stat3, Stc1, Steep1, Stip1, Stk16,
Stk17b, Stk25, Stk38, Stk4, Stk40, Stkld1, Stn1, Stoml2, Stpg1, Stpg2, Strada, Stradb, Strn, Strn3, Sts, Stub1, Stx12, Stx18, Stx4, Stx5, Stxbp1, Stxbp3, Stxbp4, Stxbp5, Styxl1,
Sub1, Suco, Sufu, Sugp1, Sulf1, Sult2b1, Sult5a1, Sumo3, Sun1, Sun2, Suox, Supt16h, Supt20h, Supt4h1, Supt5h, Supv3l1, Surf4, Suv39h1, Suv39h2, Suz12, Svil, Svip, Swi5, Swsap1, Swt1,
Syf2, Syn1, Syn2, Synpo2, Syp, Sypl1, Sypl2, Sys1, Syt10, Syt11, Syt13, Szrd1, T2, Taar7e, Tacc1, Tada3, Taf10, Taf11, Taf12, Taf1d, Taf2, Taf3, Taf6, Taf6l, Taf7,
Taf8, Taf9, Tanc2, Taok2, Tarbp2, Tardbp, Tars1, Tars2, Tars3, Tas1r1, Tas1r2, Tas2r108, Tasp1, Tax1bp1, Tax1bp3, Tbc1d10b, Tbc1d10c, Tbc1d12, Tbc1d13, Tbc1d14, Tbc1d17, Tbc1d2, Tbc1d23, Tbc1d30, Tbc1d31,
Tbc1d8, Tbc1d9, Tbca, Tbcc, Tbccd1, Tbcd, Tbl2, Tbl3, Tbpl1, Tbr1, Tbrg4, Tbx18, Tbx19, Tbx21, Tbx22, Tbx3, Tbxas1, Tcaim, Tcea1, Tcea2, Tceal8, Tceanc2, Tcerg1, Tcf12, Tcf25,
Tcf3, Tcf4, Tcf7, Tchp, Tcn2, Tcof1, Tcp1, Tcta, Tctn2, Tdrd7, Tdrkh, Tecpr1, Tecr, Tedc2, Tent2, Tent5b, Tepsin, Terf1, Tes, Tesk1, Tesk2, Tet2, Tex14, Tex2, Tex22,
Tex261, Tex30, Tfap4, Tfb1m, Tfcp2, Tfpt, Tgap1l5, Tgds, Tgfb2, Tgoln2, Tgs1, Thada, Thap1, Thap11, Thap2, Thap4, Thap6, Thap7, Thbs1, Thbs3, Them6, Thg1l, Thoc2, Thoc3, Thop1,
Thra, Thrap3, Thrb, Thsd7a, Thyn1, Tia1, Tigd3, Tigd5, Timcc, Timeless, Timm10, Timm13, Timm17a, Timm21, Timm22, Timm44, Timm50, Timm8b, Timm9, Timp2, Timp4, Tinf2, Tiparp, Tipinl1, Tiprl,
Tjap1, Tle1, Tle3, Tle4, Tle6, Tlk2, Tlr6, Tlx3, Tm2d2, Tm6sf1, Tm9sf2, Tma16, Tmco1, Tmco6, Tmed1, Tmed2, Tmed3, Tmed4, Tmed5, Tmed7, Tmed9, Tmeff2, Tmem100, Tmem101, Tmem107,
Tmem115, Tmem120a, Tmem123, Tmem126b, Tmem127, Tmem129, Tmem131l, Tmem134, Tmem135, Tmem138, Tmem147, Tmem160, Tmem167b, Tmem17, Tmem170b, Tmem177, Tmem18, Tmem183a, Tmem184c, Tmem185b, Tmem186, Tmem198, Tmem198b, Tmem201, Tmem203,
Tmem205, Tmem208, Tmem209, Tmem218, Tmem222, Tmem223, Tmem236, Tmem243, Tmem248, Tmem25, Tmem250, Tmem256, Tmem259, Tmem260, Tmem267, Tmem268, Tmem270, Tmem278, Tmem38a, Tmem41b, Tmem43, Tmem51, Tmem52, Tmem53, Tmem59,
Tmem63a, Tmem65, Tmem67, Tmem68, Tmem69, Tmem81, Tmem86a, Tmem9, Tmem97, Tmf1, Tmlhe, Tmod2, Tmpo, Tmprss11f, Tmt1a, Tmtc3, Tmub2, Tmx1, Tmx3, Tmx4, Tnfaip1, Tnfrsf19, Tnfrsf21, Tnfrsf25, Tnfsf10,
Tnfsf13b, Tnip1, Tnip2, Tnks, Tnnc1, Tnpo2, Tnr, Tnrc6b, Tob1, Tollip, Tom1, Tom1l2, Tomm20, Tomm34, Tomm40, Tomm40l, Tomm6, Top1, Top2a, Top3a, Tp53, Tp53bp1, Tp53bp2, Tp53inp2, Tp53rka,
Tp53rkb, Tp63, Tpcn2, Tpd52l2, Tpgs1, Tpk1, Tpm1, Tpmt, Tpr, Tpra1, Tprg1l, Tprn, Tpst1, Tpx2, Tra2b, Trabd, Traf1, Traf2, Traf7, Traip, Trak1, Trak2, Tram1l1, Trap1, Trappc1,
Trappc11, Trappc12, Trappc13, Trappc2l, Trappc3, Trappc4, Trappc6a, Trib2, Tril, Trim11, Trim17, Trim23, Trim27, Trim34, Trim37, Trim45, Trim46, Trim59, Trim67, Trim68, Trim9, Trip12, Trit1, Trmo, Trmt10a,
Trmt10b, Trmt10c, Trmt112, Trmt1l, Trmt2a, Trmt44, Trmu, Trnau1ap, Trnt1, Troap, Trub2, Tsacc, Tsc22d1, Tsc22d2, Tsen2, Tsen54, Tshz1, Tsn, Tsnaxip1, Tspan12, Tspan13, Tspan17, Tspan31, Tspyl1, Tspyl2,
Tspyl4, Tsr1, Tssc4, Tssk6, Tst, Ttc1, Ttc13, Ttc14, Ttc16, Ttc19, Ttc21b, Ttc23, Ttc3, Ttc32, Ttc39c, Ttc39d, Ttc4, Ttc7a, Ttc9c, Tti2, Ttk, Ttll13, Ttpal, Ttyh1, Ttyh3,
Tuba1a, Tuba1b, Tuba8, Tubb2a, Tubb3, Tubb4b, Tubb5, Tubg1, Tubgcp3, Tubgcp4, Tubgcp5, Tuft1, Tut1, Tut7, Tvp23b, Twnk, Txlna, Txndc11, Txndc12, Txndc15, Txndc9, Txnl1, Txnl4a, Txnrd1, Txnrd3,
Tyk2, Tysnd1, Tyw1, Tyw2, Tyw3, U2af1l4, U2surp, Uba1, Uba3, Uba6, Ubac2, Ubald2, Ubap1, Ubap2, Ubap2l, Ubash3b, Ubc, Ube2a, Ube2c, Ube2e3, Ube2g1, Ube2l3, Ube2n, Ube2r2, Ube2u,
Ube3a, Ube3c, Ube4a, Ubfd1, Ubl3, Ublcp1, Ubn1, Ubn2, Ubp1, Ubqln1, Ubqln2, Ubr3, Ubr4, Ubr7, Ubtd1, Ubxn1, Uchl1, Uchl3, Uchl5, Uck2, Uevld, Ufd1, Ufl1, Ufm1, Ufsp1,
Ufsp2, Uggt1, Ugt1a1, Ugt2b1, Ugt8, Uhrf2, Ulk2, Unc13b, Unc45a, Unc50, Unc5b, Uncx, Ung, Upf2, Upf3a, Upf3b, Upk1a, Upk2, Uprt, Uqcc3, Uqcc4, Uqcc6, Uqcr10, Uqcr11, Uqcrfs1,
Uqcrh, Uqcrq, Uros, Use1, Usf1, Usf3, Uso1, Usp1, Usp14, Usp15, Usp19, Usp20, Usp22, Usp3, Usp36, Usp38, Usp4, Usp47, Usp48, Usp49, Usp5, Usp53, Usp9x, Uspl1, Utp14a,
Utp15, Utp18, Utp23, Utp3, Utp6, Utrn, Uvrag, Uvssa, Vamp1, Vamp4, Vapa, Vapb, Vars1, Vasp, Vat1l, Vax1, Vcf1, Vcl, Vcp, Vcpip1, Vdac1, Vdac3, Vegfa, Vgll3, Vgll4,
Vipas39, Virma, Vmac, Vmp1, Vnn1, Vom1r42, Vom1r92, Vps11, Vps13d, Vps18, Vps25, Vps26a, Vps26b, Vps26c, Vps28, Vps33a, Vps35, Vps37d, Vps4b, Vps50, Vps51, Vps52, Vps53, Vrk3, Vti1b,
Vtn, Vwa5al1, Vwa5b1, Vwa8, Vwc2, Wasf1, Washc3, Washc4, Wasl, Wbp1l, Wbp4, Wdcp, Wdfy1, Wdfy2, Wdhd1, Wdr12, Wdr13, Wdr18, Wdr19, Wdr20, Wdr3, Wdr33, Wdr36, Wdr41, Wdr44,
Wdr47, Wdr48, Wdr55, Wdr59, Wdr64, Wdr7, Wdr73, Wdr75, Wdr76, Wdr82, Wdr91, Wdtc1, Wee1, Wfs1, Wipi1, Wipi2, Wiz, Wls, Wnk1, Wnk4, Wnt7a, Wrap53, Wrnip1, Wsb1, Wscd1,
Wtap, Wwp2, Wwtr1, Xab2, Xkr7, Xpa, Xpc, Xpo1, Xpo5, Xpo6, Xpo7, Xrcc1, Xrcc4, Xrcc6, Xrn1, Xrn2, Xrra1, Yaf2, Yap1, Yars1, Ybx1, Ydjc, Yif1a, Yipf1, Yipf2,
Yipf3, Yipf4, Yipf5, Yju2b, Ykt6, Ylpm1, Yod1, Ypel5, Yrdc, Ythdc1, Ythdf1, Ythdf2, Ythdf3, Ywhab, Ywhae, Ywhag, Ywhaq, Ywhaz, Yy1, Zbtb10, Zbtb11, Zbtb17, Zbtb20, Zbtb22, Zbtb25,
Zbtb3, Zbtb34, Zbtb41, Zbtb5, Zbtb6, Zbtb7a, Zbtb7b, Zbtb8os, Zc2hc1a, Zc3h10, Zc3h12c, Zc3h18, Zc3h4, Zc3h8, Zc3hc1, Zc4h2, Zcchc17, Zcchc7, Zcchc9, Zcrb1, Zdhhc1, Zdhhc12, Zdhhc14, Zdhhc17, Zdhhc18,
Zdhhc2, Zdhhc24, Zdhhc9, Zeb1, Zeb2, Zfand2a, Zfand3, Zfand5, Zfat, Zfc3h1, Zfp11, Zfp110, Zfp143, Zfp148, Zfp157, Zfp174, Zfp180, Zfp189, Zfp212, Zfp219, Zfp239, Zfp24, Zfp248, Zfp263, Zfp277,
Zfp286a, Zfp329, Zfp330, Zfp335, Zfp346, Zfp354a, Zfp354c, Zfp367, Zfp36l2, Zfp37, Zfp384, Zfp386, Zfp397, Zfp398, Zfp41, Zfp414, Zfp428, Zfp444, Zfp451, Zfp455, Zfp462, Zfp472, Zfp496, Zfp503, Zfp512,
Zfp513, Zfp521, Zfp524, Zfp526, Zfp57, Zfp574, Zfp579, Zfp593, Zfp597, Zfp608, Zfp61, Zfp637, Zfp638, Zfp64, Zfp652, Zfp653, Zfp668, Zfp677, Zfp687, Zfp689, Zfp692, Zfp696, Zfp703, Zfp707, Zfp707l1,
Zfp708, Zfp715, Zfp764l1, Zfp771, Zfp772, Zfp775, Zfp787, Zfp799, Zfp830, Zfp84, Zfp90, Zfp91, Zfp94, Zfp951, Zfp954, Zfp955a, Zfp958, Zfpl, Zfr, Zfx, Zfyve19, Zfyve21, Zfyve26, Zhx1, Zic1,
Zic2, Zkscan1, Zkscan2, Zkscan4, Zkscan5, Zmat2, Zmat4, Zmiz1, Zmpste24, Zmym4, Zmym6, Zmynd10, Zmynd8, Znf431l4, Znf740, Znfx1, Zng1a, Znhit3, Znhit6, Znrd1as1, Znrf1, Zrsr2-ps1, Zscan12, Zscan20, Zscan21,
Zswim3, Zswim4, Zswim7, Zswim8, Zw10, Zwilch, Zwint, Zxdc, Zyx

Transcription factor: Tcf7l2 (transcription factor 7 like 2)
